PRPF40B (Homo sapiens): relations recorded in curated interaction databases

PRPF40B interacts with AGO4 (BioGRID) [PMID 33961781]; ARGLU1 (IntAct) [PMID 30698747]; BRD3 (BioGRID) [PMID 31753913]; DDX39A (BioGRID) [PMID 32393512]; FUBP1 (IntAct/BioGRID) [PMID 32296183]; GNB5 (IntAct/BioGRID) [PMID 28514442, 33961781]; HTT (BIND/BioGRID) [PMID 9700202]; MECP2 (BioGRID) [PMID 14618241]; MFAP1 (BioGRID) [PMID 22939629]; MYEF2 (IntAct/BioGRID) [PMID 26496610]; NUP35 (BioGRID) [PMID 32344865]; P4HA1 (IntAct/BioGRID) [PMID 30021884]; P4HB (BioGRID) [PMID 26344197]; RBM25 (IntAct/BioGRID) [PMID 26344197, 28514442, 33961781]; RGS9 (IntAct/BioGRID) [PMID 28514442, 33961781]; RIGI (BioGRID) [PMID 32513696]; SF3A3 (BioGRID) [PMID 26344197]; SNRNP40 (BioGRID) [PMID 37689310]; SRRM2 (BioGRID) [PMID 26344197]; TLE3 (BioGRID) [PMID 37689310].